Organism: Homo sapiens
Source: DisGeNET, all sources
Class: Finding

Score 0.1 to 0.3 (8):
PHKA2, PHKG2, LARGE1, POMT1, GMPPB, POMT2, FKRP, TOE1

Disease: Fatigable weakness of skeletal muscles
UMLS: C4022586
